Relations of Homo sapiens TFF2 in curated interaction databases, through Pathway Commons

TFF2 interacts with CFTR (IntAct) [PMID 35156780]; DDX3X (IntAct) [PMID 32814053]; DNAJB1 (IntAct) [PMID 32814053]; DNM2 (IntAct) [PMID 32814053]; DNMT1 (BIND) [PMID 15870696]; ELAVL2 (IntAct) [PMID 32814053]; ESR1 (BIND) [PMID 15345050]; FCRL4 (IntAct/BioGRID) [PMID 21982860]; HDAC1 (BIND) [PMID 15870696]; HDAC3 (BIND) [PMID 15870696]; HDAC7 (BIND) [PMID 15870696]; HTT (IntAct) [PMID 32814053]; MECP2 (BIND) [PMID 15870696]; MTA1 (BIND) [PMID 15870696]; PDLIM5 (IntAct) [PMID 32814053]; PKM (IntAct) [PMID 24606918]; SNRPG (IntAct) [PMID 32814053]; TAF7 (IntAct) [PMID 32814053]; TUBB (IntAct) [PMID 32814053]; ZHX2 (IntAct) [PMID 32814053].